microRNA set: AAAAAUC
Species: Homo sapiens
Database: miEAA, miRBase Seed family mature

microRNAs (1):
- hsa-miR-548c-3p
